Organism: Rattus norvegicus
Source: miEAA, GO Annotations indirect mature

microRNAs (4):
- rno-miR-203a-3p
- rno-miR-542-3p
- rno-miR-21-5p
- rno-miR-18a-5p

microRNA set: regulation of ERK1 and ERK2 cascade (GO:0070372)
